Organism: Homo sapiens
Source: Enrichr library huMAP
Set type: proteins that physically interact with the named protein or belong to its complex
Resource: http://proteincomplexes.org/

Genes (16):
COMMD4, COMMD10, COMMD7, COMMD5, COMMD1, VPS29, CCDC22, VPS35L, CCDC93, COMMD8, RANBP1, DENND10, COMMD2, COMMD3, VPS26C, COMMD9

Gene list: COMMD6
